# ZAP70 (zeta chain of T cell receptor associated protein kinase 70)

Organism: Homo sapiens
Source: PTMsigDB
Category: kinase substrate sites curated by PhosphoSitePlus

Substrates and sites (10):
- SHC1 (SHC adaptor protein 1): Y239; Y240; Y317
- AGO2 (argonaute RISC catalytic component 2): Y529
- DUSP3 (dual specificity phosphatase 3): Y38; Y138
- GAB2 (GRB2 associated binding protein 2): Y614
- LAT (linker for activation of T cells): Y226; Y171; Y132; Y191; Y127
- THEMIS (thymocyte selection associated): Y429; Y540; Y95; Y541; Y174; Y353
- DBNL (drebrin like): Y334; Y344
- LCP2 (lymphocyte cytosolic protein 2): Y128; Y145; Y113
- MAPK14 (mitogen-activated protein kinase 14): Y323
- ZAP70 (zeta chain of T cell receptor associated protein kinase 70): Y315; Y319; Y493; Y598; Y492; Y597; Y126; Y292
